# iron ion transport (GO:0006826)

Organism: Saccharomyces cerevisiae
Source: YeastEnrichr library GO Biological Process 2018
Set type: genes annotated to a Gene Ontology biological process

Genes (19):
- ATM1 (ATP-binding cassette Fe/S cluster precursor transporter ATM1)
- CCC1 (Ccc1p)
- FET3 (ferroxidase FET3)
- FET4 (Fet4p)
- FET5 (ferroxidase FET5)
- FRE1 (ferric/cupric-chelate reductase)
- FRE2 (ferric/cupric-chelate reductase)
- FRE3 (ferric-chelate reductase)
- FRE4 (ferric-chelate reductase)
- FRE5 (putative ferric-chelate reductase)
- FRE6 (putative ferric-chelate reductase)
- FRE7 (putative ferric-chelate reductase)
- FTH1 (Fth1p)
- FTR1 (high-affinity iron permease FTR1)
- GMC1 (putative oxidoreductase)
- MRS3 (Fe(2+) transporter)
- MRS4 (Fe(2+) transporter)
- SMF1 (divalent metal ion transporter SMF1)
- SMF3 (putative divalent metal ion transporter SMF3)
